Organism: Mus musculus
Source: CellMarker 2.0
Tissue: Cochlea
Condition: normal

Marker genes (4):
- Myo6 (myosin VI): experiment (PMID 22562792)
- Parvalbumin: experiment (PMID 22562792)
- Myo7a (myosin VIIA): experiment (PMID 22562792)
- Calretinin: experiment (PMID 22562792)

Cell type: Hair cell, Cochlea
Cell Ontology: CL:0000855
Papers: Wnt signaling induces proliferation of sensory precursors in the postnatal mouse cochlea. Proceedings of the National Academy of Sciences of the United States of America 2012 (PMID 22562792)
